# HGTX

Organism: Drosophila melanogaster
Source: ChIP-Atlas target genes
Method: ChIP-seq peaks within 5 kb of the transcription start site, averaged over public experiments; at most 1,000 genes are listed

Genes ranked by mean peak score (1000):
ORY, His4:CG33909, His4:CG33905, His4:CG33903, His4:CG33901, His4:CG33899, His4:CG33897, His4:CG33895, His4:CG33893, His4:CG33891, His4:CG33889, His4:CG33887, His4:CG33885, His4:CG33883, His4:CG31611, His3:CG33866, His3:CG33863, His3:CG33860, His3:CG33857, His3:CG33854, His3:CG33851, His3:CG33848, His3:CG33845, His3:CG33842, His3:CG33839,
His3:CG33836, His3:CG33833, His3:CG33830, His3:CG33827, His3:CG33824, His3:CG33821, His3:CG33818, His3:CG33815, His3:CG33812, His3:CG33809, His3:CG33806, His3:CG33803, His3:CG31613, His2B:CG33910, His2B:CG33908, His2B:CG33906, His2B:CG33904, His2B:CG33902, His2B:CG33900, His2B:CG33898, His2B:CG33896, His2B:CG33894, His2B:CG33892, His2B:CG33890, His2B:CG33888,
His2B:CG33886, His2B:CG33884, His2B:CG33882, His2B:CG33880, His2B:CG33878, His2B:CG33876, His2B:CG33874, His2B:CG33872, His2B:CG33870, His2B:CG33868, His2A:CG33865, His2A:CG33862, His2A:CG33850, His2A:CG33847, His2A:CG33844, His2A:CG33841, His2A:CG33838, His2A:CG33835, His2A:CG33832, His2A:CG33829, His2A:CG33826, His2A:CG33823, His2A:CG33820, His2A:CG33817, His2A:CG33814,
His2A:CG33808, His2A:CG31618, His1:CG33834, His1:CG33831, His1:CG33828, His1:CG33825, His1:CG33822, His1:CG33819, His1:CG33816, His1:CG33810, His4:CG33907, His1:CG33852, His1:CG33807, Hsp70Ba, CG5608, ave, Rpn6, ND-B15, CG10151, AttB, AttA, His4:CG33869, His1:CG33864, His1:CG33849, His1:CG33846,
His1:CG33843, His1:CG33840, His1:CG33837, His1:CG33813, His1:CG33804, His1:CG31617, His1:CG33801, His4:CG33881, His4:CG33879, His4:CG33877, RhoGAP93B, CG7044, Tbc1d22, ida, Ubi-p63E, Sc2, Gr63a, Ccz1, Lamtor4, kibra, CG7530, Nrg, Snx27, mtSSB, CG6126,
CG31287, His2B:CG17949, Ube3a, Plod, CG7600, CG42671, Sam-S, Nhe1, Creld, rdgA, CG43255, hts, CalpA, Gp150, CG4502, Fer2, CG5916, Mic26-27, CG4116, ppk6, Hacl, Rpp25, PGAP3, Hsepi, CG9410,
CG17266, TAF1C-like, MESK2, Fkbp14, CG46395, Tengl3, Tengl2, Tengl1, Sec24CD, GNBP2, GNBP1, Capr, sced, Dpit47, Adf1, Sry-delta, Sry-alpha, CG11858, CG11857, Kdsr, NAT1, pds5, otk2, Mppe, Mst84B,
CG1965, CG1105, CG14657, CG14442, CG14441, CG14440, BBS5, Tlk, Lk, CG34039, RpL32, CG7943, Sik2, CG4281, CG4194, CG14054, mnb, Gss2, Gss1, CG6788, CG12985, CG9380, CG12661, org-1, CG32939,
CG18542, CG34376, CG34288, Flo2, CG32590, CG14410, Grx5, p24-2, Unc-115b, tio, CG31693, ocn, janB, janA, ZIPIC, Sry-beta, rngo, a10, Fit2, CG7730, CG6652, Cdc50, Mob2, XNP, CG5116,
CG42488, shu, Snap29, CG5554, CG46398, PIG-U, Dh31, CG13097, CG13096, CG6325, aurA, CG3281, Hsp70Ab, Hsp70Aa, Sting, Prosalpha7, Orc6, CG1671, tej, SCCRO4, Pex23, CG32225, mi, RabX1, elB,
sob, CG43815, CG8613, CG1142, Epg5, Vml, CG2924, Grp170, eIF3f1, Meltrin, stl, CycB, shtd, CG6299, CG6294, CG15642, Coq7, Oatp30B, CG34460, CG34459, bgcn, Pym, eca, CG9444, hdm,
Ykt6, CG8617, stai, CG9175, Rs1, RpS2, RagC-D, Gasz, CG8708, CG30373, gammaCOP, vtd, OstDelta, CG18635, CG14488, MTPAP, FAM21, CG9945, CG11180, pug, CG46459, CG14683, Enoph, CG12163, CG1113,
Tsp2A, Naa30A, MED7, Cap-H2, CG31272, CG11409, CheA56a, CG30122, Jupiter, Vps36, Liprin-beta, gb, CG6066, CG5880, CG5815, CG4866, CG4853, CtsK2, CG34193, APC10, glo, Kyat, COX5A, osa, Pxt,
wmd, pita, levy, Dcp-1, AIMP3, CG5510, CG13606, mRpL19, Unc50, CG8043, CG33325, CG11755, tkv, CG13917, ctrip, TER94, RpLP1, CG13692, CG13690, CG11885, BBS8, gammaTub23C, Rrp1, CG9643, CG9641,
CG3165, mthl10, mth, Ptpmeg, mRpL39, chk, Zip42C.2, Zip42C.1, Prosbeta2, CG45092, mtDNA-helicase, Bka, Usp5, CG11537, BtbVII, Alg2, Vps51, CG4537, CG34183, CG15073, stv, CG10089, shot, CG31122, CG10864,
Proc, Cep135, CG32847, CG13458, Sf3a1, Irc, apt, alpha-Man-Ib, Pdhb, Atg14, Ubc7, SMC3, CG9784, CG9636, CG33722, CG18749, CG15864, Ada2b, cpo, CG15468, CG15773, Sik3, CG44435, CG44434, CG44433,
CG42855, Rrp46, Irp-1B, CG6345, cyst, rdhB, Sar1, CG42649, mrn, Ufsp2, CG12301, AIMP2, udd, Cul4, Pka-R1, snama, CG16786, PpD3, CG34409, CG31415, CG12948, CkIalpha, Sema1a, nanos, chif,
CaBP1, CG4455, Hyls1, CG11779, wrapper, kay, M6, Glg1, CG7650, CG13449, l(3)04053, CG7369, GstE12, FucTC, CG3894, ush, CG4332, CG4318, CG12096, Bap60, prg, dachs, Agpat2, Hsp70Bc, Hsp70Bbb,
Hsp70Bb, LeuRS-m, Dhc64C, Mtch, Mkp, CG34140, CG13875, hng2, Pif1B, Pif1A, Ir60e, CG9839, CG4612, CCT7, Brca2, Rbf, CG16989, rb, CHOp24, CG3568, dah, HDAC6, CG9114, pad, Sulf1,
SF2, RpS30, CG15696, SPoCk, EcR, Cyp6w1, Ntan1, PolA1, CG8042, CG6125, Atx2, mRpL4, cact, CG4440, CG4278, mRpL42, PIG-N, Cdc2rk, CG12920, IntS8, Fen1, CG5835, tud, Vps15, Pu,
CG8420, CG4286, Ptpmeg2, CG3106, mRpL51, Uba4, Sgp, CG7069, CG34149, CG18596, alph, CG7567, CG31041, CG11470, spin, Or9a, Neb-cGP, Jhe, CG30095, Paip2, CG7381, CG7091, CG31342, pon, CG3081,
Alms1a, aux, CG31516, TFAM, Srp14, EloB, CG5412, CG44002, CG34008, CG31698, CG15404, PRL-1, fra, kat-60L1, jagn, CG2082, dome, Vps45, Ubqn, MBD-like, CG9393, CG16789, AP-1mu, blp, Sap47,
CG5478, CG11964, Mst77F, Tpr2, Svil, Pde8, Nepl8, Tango6, Nak, tHMG2, tHMG1, Pfdn5, CG5376, CCT1, SMC1, Hsp68, Ccdc85, CG6000, sea, fabp, Mrp4, noc, ebd1, CG3386, CG17129,
Gpa2, CG12848, Pde11, CG15160, cerv, CG9215, CG8097, CG7872, Alp11, CG6761, CG16711, kl-5, Tina-1, CG3760, CG30427, CG2811, ftz-f1, CG9003, CG34228, CG13198, trem, Regnase-1, CG7289, idc, CG15362,
CG15356, stx, ras, Rab21, Coa7, Spec2, RpL13A, CG31551, Dph4, eIF4E6, CG1951, CG14518, Pep, CG43085, sage, Vps16A, TrpRS, CG31493, CG31248, CG10068, Dys, CG14762, CG14507, rdog, eIF2D,
Slbp, Rpn2, Pglym78, wake, loco, CG13506, Zdhhc8, BCL7-like, Usp1, pie, Wdfy2, Ubc6, Jhbp3, CG5946, Cubn2, CG14130, Ser8, CG30065, ATP8A, Tace, Nph, Nlp, CG7912, CG34298, nmo,
Pop4, HP4, CG8209, for, milt, mam, ND-B14.5A, Cyp4d2, Cyp4d14, rut, CG17292, Tnpo-SR, Snapin, HemK2, PIG-O, Hira, CG5174, CG15478, tay, shi, Spag1, MSBP, CG15916, CG14252, aralar1,
CG2224, CDase, stnB, stnA, CG10939, Pdrg1, Pal1, Mef2, yellow-e3, yellow-e2, unc-5, klar, Ugt317A1, RpS24, Hipk, GILT1, Cypl, Dpm3, BORCS6, Tsr1, CG43107, RpS28a, PIG-C, Mgat2, Drsl5,
Drsl4, Drsl3, Drsl2, Dpm2, CG12016, Axn, Ir25a, Fnta, Rga, Atu, tld, asp, ko, ICA69, CG10565, sud1, mute, Ufm1, PIG-V, PIG-S, Mink, CG9010, CG6665, CG11168, lbl,
fws, Lamtor3, Dph5, CG6937, CG33107, tal-AA, tal-3A, tal-2A, tal-1A, RhoL, Usp47, DnaJ-1, mip120, mEFTu1, sev, robl37BC, Vago, RpL30, CG2076, CG2061, mRpL30, Torsin, HLH4C, Cbp80, CG3062,
Pcif1, CG11396, RNaseX25, CG16896, Atf-2, sav, Ublcp1, Ctns, Asator, Sirt7, CG11843, CG11842, CG11841, l(2)10685, Vps29, Tfb4, CG5004, omd, flfl, bun, row, mRpL41, CG8093, CG8079, CG11808,
svp, nsr, inc, CG3746, CG34446, CG34445, CG30195, CG2852, bigmax, Hmu, CG3368, CG3348, RpL7-like, JhI-21, CG34164, wdb, pins, mub, CG12118, CG12106, CG12057, CG12056, sip1, fwe, TTLL4B,
CkIIalpha-i1, Cep97, CG14006, CG11149, CG11030, p24-1, CG10347, ATP7, Hsp110, CG6661, CG6650, sima, RfC3, Klp31E, Vps13D, Klc, CG1774, CG1638, CG1635, CG10984, CG10973, Hil, Rab35, Phf7, GC1,
CG12213, CG46309, smid, SMSr, Or88a, CG14357, CG12402, Sirt4, OtopLc, CG4119, Tmhs, CG13937, Aprt, piwi, TTLL4A, CG12253, ssx, CG14770, AMPKalpha, eIF3c, CG30109, CG30108, CCHa1-R, nsl1, c(3)G,
a6, Uros2, Rlb1, Ras85D, CG32809, Acyp2, Ssadh, Npl4, CG30389, Cul5, Bicra, rump, conv, Sps1, EMC3, Dpy-30L1, CG8547, CG6443, CG17118, bchs, Uvrag, Drep4, CG9021, CG31729, CG16824,
CG1421, CG14000, CG11629, mRpL37, Rbp1, Mcm5, CG14687, Art1, trn, CG9932, eIF4A, chic, mys, fs(1)h, dUTPase, Art8, Acp32CD, Ent2, Trmt6, Bulli, CG13766, CG10147, mIF3, garz, CG8841,
Yip1d1, Vha68-1, mTor, hppy, CG4610, nclb, Taf5, Pex6, CG30016, CG30015, CG14795, Spn, jigr1, gzl, TfIIFalpha, Nrd1, CG42537, CG1847, CG15739, CG1024, BORCS5, Sf3b1, Nle, CG2794, uncNacbeta,
CG8950, Mov10, Zip48C, MCPH1, pix, caz, UQCR-14, Srp68, CG5644, CG32576, ovm, CG31975, CG31974, CG11454, kto, fy, emb, CG31898, CG13386, bonsai, Cdk9, CG3732, CG34404, CG17807, twe,
slmo, Pfas, IPIP, EndoGI, CG9135, CG4935, CG34179, CG13995, mnd, Tfb1, CG5114, CG34443, CG34442, CG34184, CG3349, Arc2, Arc1, PGAP5, CG8475, CG8460, Chc, CG8565, CG6424, CG46315, CG10934,
Rubicon, CAH3, IKKepsilon, CG31678, unk, VhaAC39-2, Sec23, MTA1-like, CG18063, CG13829, Alms1b, wapl, Cyp4d1, CG3630, chrb, Charon, CG4887, ref(2)P, CG13082, CG13081, CG10337, Wdr92, Prestin, CG5290, CG31191
